# HMGA1

Organism: Homo sapiens
Source: miEAA, TransmiR Transcription factors precursor

microRNAs (5):
hsa-mir-101-2 hsa-mir-196a-2 hsa-mir-222 hsa-mir-29a hsa-mir-331
